Organism: Mus musculus
Source: Enrichr library MGI Mammalian Phenotype 2017
Set type: genes associated with a phenotype

Genes (14):
Chd7 Hesx1 Cfl1 Folr1 G6pdx Vcl Eloa Lep Ctbp2 Dnm1l Tulp3 Csk Pak4 Isl1

Gene list: MP:0012703 decreased embryonic neuroepithelium thickness
